StemCell_West07_56genes_AdultTumorvsNormal
Homo sapiens, GeneSigDB

Table S3a. Upregulated in Pediatric Tumor vs Normal (Zam) compared to Adult Tumor vs Normal (Gio)

Tissue: Stem Cell
Study organism: Human
Platform: affy_U133A
Source paper: PMID 17234769, TableS3a1

Genes (38):
- ANGPT2 (angiopoietin 2)
- APOBEC3B (apolipoprotein B mRNA editing enzyme catalytic subunit 3B)
- AURKA (aurora kinase A)
- BARD1 (BRCA1 associated RING domain 1)
- BUB1B (BUB1 mitotic checkpoint serine/threonine kinase B)
- CCNB2 (cyclin B2)
- CCNE1 (cyclin E1)
- CDK1 (cyclin dependent kinase 1)
- CDKN3 (cyclin dependent kinase inhibitor 3)
- CSRP2 (cysteine and glycine rich protein 2)
- ELF4 (E74 like ETS transcription factor 4)
- ENC1 (ectodermal-neural cortex 1)
- FAP (fibroblast activation protein alpha)
- FBLN1 (fibulin 1)
- FGFR1 (fibroblast growth factor receptor 1)
- FOXM1 (forkhead box M1)
- GGH (gamma-glutamyl hydrolase)
- GINS1 (GINS complex subunit 1)
- H2AZ1 (H2A.Z variant histone 1)
- HMGB2 (high mobility group box 2)
- IGF1 (insulin like growth factor 1)
- INS-IGF2 (INS-IGF2 readthrough)
- KIF11 (kinesin family member 11)
- MAD2L1 (mitotic arrest deficient 2 like 1)
- NCAPD2 (non-SMC condensin I complex subunit D2)
- P4HA2 (prolyl 4-hydroxylase subunit alpha 2)
- PCLAF (PCNA clamp associated factor)
- RPS20P22 (ribosomal protein S20 pseudogene 22)
- SMC4 (structural maintenance of chromosomes 4)
- SPP1 (secreted phosphoprotein 1)
- TMEM106C (transmembrane protein 106C)
- TOMM34 (translocase of outer mitochondrial membrane 34)
- TOP2A (DNA topoisomerase II alpha)
- TPX2 (TPX2 microtubule nucleation factor)
- TWIST1 (twist family bHLH transcription factor 1)
- TYMS (thymidylate synthetase)
- UBE2C (ubiquitin conjugating enzyme E2 C)
- WEE1 (WEE1 G2 checkpoint kinase)
